Ventricular tachycardia
Homo sapiens, Human Phenotype Ontology gene annotations

A tachycardia originating in the ventricles characterized by rapid heart rate (over 100 beats per minute) and broad QRS complexes (over 120 ms).

Identifier: HP:0004756
Parent terms: is a Tachycardia
Child terms with annotated genes: Paroxysmal ventricular tachycardia (29); Effort-induced polymorphic ventricular tachycardia (3); Monomorphic ventricular tachycardia (3); Polymorphic ventricular tachycardia (8); Bidirectional ventricular tachycardia (4)

Genes with this phenotype in their diseases (51):
- PPP1R13L (protein phosphatase 1 regulatory subunit 13 like): arrhythmogenic cardiomyopathy with variable ectodermal abnormalities (OMIM:620519, 2/13)
- TMEM43 (transmembrane protein 43): arrhythmogenic right ventricular dysplasia 5 (OMIM:604400)
- MYOZ2 (myozenin 2): hypertrophic cardiomyopathy 16 (OMIM:613838, 1/8)
- HCN4 (hyperpolarization activated cyclic nucleotide gated potassium channel 4): Brugada syndrome 8 (OMIM:613123, 1/1)
- NAA10 (N-alpha-acetyltransferase 10, NatA catalytic subunit): Ogden syndrome (OMIM:300855, 1/8)
- NRAP (nebulin related anchoring protein): dilated cardiomopathy 2N (OMIM:621595, 1/1)
- MYZAP (myocardial zonula adherens protein): cardiomyopathy, dilated, 2K (OMIM:620894, 3/4)
- MYL2 (myosin light chain 2): hypertrophic cardiomyopathy 10 (OMIM:608758)
- SCN5A (sodium voltage-gated channel alpha subunit 5): long QT syndrome 3 (OMIM:603830, 1/1); Isolated atrial standstill (ORPHA:1344, occasional)
- CRELD1 (CRELD disulfide isomerase 1): Jeffries-Lakhani neurodevelopmental syndrome (OMIM:620771, 1/18)
- ACADVL (acyl-CoA dehydrogenase very long chain): Very long chain acyl-CoA dehydrogenase deficiency (ORPHA:26793, very rare)
- JPH2 (junctophilin 2): hypertrophic cardiomyopathy 17 (OMIM:613873, occasional)
- TANGO2 (transport and golgi organization 2 homolog): recurrent metabolic encephalomyopathic crises-rhabdomyolysis-cardiac arrhythmia-intellectual disability syndrome (OMIM:616878, 4/12)
- ACTC1 (actin alpha cardiac muscle 1): hypertrophic cardiomyopathy 11 (OMIM:612098, 1/9)
- JUP (junction plakoglobin): arrhythmogenic right ventricular dysplasia 12 (OMIM:611528)
- CTNNA3 (catenin alpha 3): arrhythmogenic right ventricular dysplasia 13 (OMIM:615616, 2/5)
- POPDC2 (popeye domain cAMP effector 2): Cardiac Conduction Disease with or without Dilated Cardiomyopathy 2 (OMIM:621367, 1/3)
- ABCC9 (ATP binding cassette subfamily C member 9): dilated cardiomyopathy 1O (OMIM:608569, 3/3)
- CACNA1S (calcium voltage-gated channel subunit alpha1 S): Malignant hyperthermia of anesthesia (ORPHA:423, frequent)
- LMNA (lamin A/C): congenital muscular dystrophy due to LMNA mutation (OMIM:613205, 1/15)
- CRYAB (crystallin alpha B): dilated cardiomyopathy 1II (OMIM:615184, 1/1)
- BTNL2 (butyrophilin like 2): Sarcoidosis (ORPHA:797, occasional)
- SLC25A20 (solute carrier family 25 member 20): carnitine-acylcarnitine translocase deficiency (OMIM:212138); Carnitine-acylcarnitine translocase deficiency (ORPHA:159, very frequent)
- RYR2 (ryanodine receptor 2): catecholaminergic polymorphic ventricular tachycardia 1 (OMIM:604772)
- HLA-DRB1 (major histocompatibility complex, class II, DR beta 1): Sarcoidosis (ORPHA:797, occasional)
- TTN (titin): dilated cardiomyopathy 1G (OMIM:604145)
- GYG1 (glycogenin 1): Glycogen storage disease with severe cardiomyopathy due to glycogenin deficiency (ORPHA:263297, frequent)
- CACNA1C (calcium voltage-gated channel subunit alpha1 C): Timothy syndrome (OMIM:601005, 12/17)
- DSG2 (desmoglein 2): arrhythmogenic right ventricular dysplasia 10 (OMIM:610193, 3/8)
- TRDN (triadin): catecholaminergic polymorphic ventricular tachycardia 1 (OMIM:604772)
- MYH6 (myosin heavy chain 6): hypertrophic cardiomyopathy 14 (OMIM:613251, 1/1)
- TPM1 (tropomyosin 1): dilated cardiomyopathy 1Y (OMIM:611878, 1/6)
- TBX5 (T-box transcription factor 5): Holt-Oram syndrome (OMIM:142900, 1/1)
- TGFB3 (transforming growth factor beta 3): arrhythmogenic right ventricular dysplasia 1 (OMIM:107970, 2/2)
- PKP2 (plakophilin 2): arrhythmogenic right ventricular dysplasia 9 (OMIM:609040, 30/32)
- TECRL (trans-2,3-enoyl-CoA reductase like): catecholaminergic polymorphic ventricular tachycardia 3 (OMIM:614021, 3/3)
- RYR1 (ryanodine receptor 1): Malignant hyperthermia of anesthesia (ORPHA:423, frequent)
- BAG5 (BAG cochaperone 5): cardiomyopathy, dilated, 2F (OMIM:619747)
- CALM1 (calmodulin 1): catecholaminergic polymorphic ventricular tachycardia 4 (OMIM:614916, 2/13)
- DSP (desmoplakin): arrhythmogenic cardiomyopathy with wooly hair and keratoderma (OMIM:605676, 1/12); cardiomyopathy, dilated, with wooly hair, keratoderma, and tooth agenesis (OMIM:615821, 1/1); arrhythmogenic right ventricular dysplasia 8 (OMIM:607450, 2/11)
- CDH2 (cadherin 2): arrhythmogenic right ventricular dysplasia, familial, 14 (OMIM:618920, 2/7)
- LAMP2 (lysosome associated membrane protein 2): Danon disease (OMIM:300257, 1/2)
- CPT2 (carnitine palmitoyltransferase 2): Carnitine Palmitoyltransferase II Deficiency, Infantile (OMIM:600649, 1/1)
- MT-CYB (mitochondrially encoded cytochrome b): Histiocytoid cardiomyopathy (ORPHA:137675, frequent)
- CSRP3 (cysteine and glycine rich protein 3): hypertrophic cardiomyopathy 12 (OMIM:612124, 2/8)
- SLC12A3 (solute carrier family 12 member 3): Gitelman syndrome (OMIM:263800, very rare)
- MYH7 (myosin heavy chain 7): dilated cardiomyopathy 1S (OMIM:613426, 2/19)
- NPPA (natriuretic peptide A): Isolated atrial standstill (ORPHA:1344, occasional)
- NDUFB11 (NADH:ubiquinone oxidoreductase subunit B11): linear skin defects with multiple congenital anomalies 3 (OMIM:300952, 1/2)
- CASQ2 (calsequestrin 2): catecholaminergic polymorphic ventricular tachycardia 1 (OMIM:604772); catecholaminergic polymorphic ventricular tachycardia 2 (OMIM:611938)
- EMD (emerin): dilated cardiomyopathy 3C (OMIM:301163, 5/5)

Further genes annotated to more specific terms (23):
- AKAP9 (A-kinase anchoring protein 9)
- ALPK3 (alpha kinase 3)
- CACNA2D1 (calcium voltage-gated channel auxiliary subunit alpha2delta 1)
- CACNB2 (calcium voltage-gated channel auxiliary subunit beta 2)
- CALM2 (calmodulin 2)
- GNAI2 (G protein subunit alpha i2)
- GPD1L (glycerol-3-phosphate dehydrogenase 1 like)
- KCND3 (potassium voltage-gated channel subfamily D member 3)
- KCNE3 (potassium voltage-gated channel subfamily E regulatory subunit 3)
- KCNE5 (potassium voltage-gated channel subfamily E regulatory subunit 5)
- KCNJ2 (potassium inwardly rectifying channel subfamily J member 2)
- KCNJ5 (potassium inwardly rectifying channel subfamily J member 5)
- KCNJ8 (potassium inwardly rectifying channel subfamily J member 8)
- LMOD2 (leiomodin 2)
- RANGRF (RAN guanine nucleotide release factor)
- SCN10A (sodium voltage-gated channel alpha subunit 10)
- SCN1B (sodium voltage-gated channel beta subunit 1)
- SCN2B (sodium voltage-gated channel beta subunit 2)
- SCN3B (sodium voltage-gated channel beta subunit 3)
- SCNN1A (sodium channel epithelial 1 subunit alpha)
- SEMA3A (semaphorin 3A)
- SLMAP (sarcolemma associated protein)
- TRPM4 (transient receptor potential cation channel subfamily M member 4)
